ribonucleoside monophosphate biosynthetic process
Candida albicans SC5314, Gene Ontology annotations

The chemical reactions and pathways resulting in the formation of a ribonucleoside monophosphate, a compound consisting of a nucleobase linked to a ribose sugar esterified with phosphate on the sugar.

Identifier: GO:0009156
Synonyms: ribonucleoside monophosphate anabolism; ribonucleoside monophosphate biosynthesis; ribonucleoside monophosphate formation; ribonucleoside monophosphate synthesis
Parent terms: is a nucleoside monophosphate biosynthetic process
Child terms with annotated genes: purine ribonucleoside monophosphate biosynthetic process (14); pyrimidine ribonucleoside monophosphate biosynthetic process (2); FMN biosynthetic process (1)
Aspect: biological process
Evidence codes: IEA electronic annotation

Genes annotated directly: acts upstream of or within, IEA (4):
- CAALFM_C500260WA (ribose phosphate diphosphokinase subunit)
- PRS1 (ribose phosphate diphosphokinase subunit)
- PRS5 (ribose phosphate diphosphokinase subunit)
- CAALFM_C401820CA (ribose phosphate diphosphokinase subunit)

Further genes annotated to more specific terms (17):
AAH1, ADE1, ADE12, ADE13, ADE17, ADE2, ADE5,7, ADE6, ADE8, APT1, CAALFM_C203360WA, CAALFM_CR03740CA, GUA1, HPT1, IMH3, URA1, URA3
